Organism: Homo sapiens
Source: Harmonizome dataset HMDB Metabolites of Enzymes
Set type: metabolite
Association: protein-metabolite associations by manual literature curation
Measurement: association by literature curation

Genes (34):
APOA1, PNPLA4, CD36, PNPLA3, CES1, PNLIPRP2, LIPA, SLC27A1, CPT1B, CETP, APOE, MOGAT1, LIPE, LIPF, PLB1, LIPG, CPT2, MTTP, P4HB, DGAT1, LPL, CEL, APOC3, APOA4, PNLIP,
MGLL, APOA5, APOB, MOGAT3, PNLIPRP1, MOGAT2, LIPC, CPT1A, DGAT2

Gene list: TG(20:3n6/20:2n6/22:5(4Z,7Z,10Z,13Z,16Z))
Link: http://www.hmdb.ca/metabolites/HMDB53861
